# polyps, multiple and recurrent inflammatory fibroid, gastrointestinal

Organism: Homo sapiens
Source: GenCC gene-disease validity submissions

Genes (1):
- PDGFRA (platelet derived growth factor receptor alpha): moderate (autosomal dominant, Ambry Genetics); strong (autosomal dominant, Genomics England PanelApp); definitive (autosomal dominant, G2P) PMID:17087943

Identifier: MONDO:0008285
